GO term: NAD+-protein-arginine ADP-ribosyltransferase activity
Species: Gallus gallus
Database: Gene Ontology annotations
Description: Catalysis of the reaction: L-arginyl-[protein] + NAD+ = H+ + (ADP-D-ribosyl)-L-arginyl-[protein] + nicotinamide.
Identifier: GO:0106274
Synonyms: NAD(+):L-arginine ADP-D-ribosyltransferase activity; NAD(P)(+)--arginine ADP-ribosyltransferase activity; NAD(P)+:L-arginine ADP-D-ribosyltransferase activity; peptidyl-arginine ADP-ribosylation activity; protein-arginine ADP-ribosyltransferase activity
Parent terms: is a NAD+-protein mono-ADP-ribosyltransferase activity
Aspect: molecular function
Evidence codes: IEA electronic annotation

Genes annotated directly: enables, IEA (9):
- ART1B (ADP-ribosyltransferase 1B)
- ART1A (ADP-ribosyltransferase 1A)
- ART4 (ADP-ribosyltransferase 4)
- ART1 (ADP-ribosyltransferase 1)
- ART1E (ADP-ribosyltransferase 1E)
- ART1F (ADP-ribosyltransferase 1F)
- ART1C (ADP-ribosyltransferase 1C)
- A0A8V0X9K0
- ART1D (ADP-ribosyltransferase 1D)
